T-Cell Immunodeficiency
Homo sapiens, Harmonizome dataset DisGeNET Gene-Disease Associations

Link: https://www.disgenet.org/browser/0/1/0/C1866426
Set type: disease
Association: gene-disease associations curated from genetic association studies
Measurement: genetic association by data aggregation from genome-wide association and other genetic association studies

Genes (10):
IL17A, FOXO1, ZAP70, PDX1, FOXN1, FUNDC1, STK4, FOXP3, MST1, IL2
